PMC9351312-Table 4.xlsx-MAF Infomation-Symbol MAF
Homo sapiens, Enrichr library Rummagene transcription factors

Study: PMC9351312
Set type: gene sets mined from supplementary tables of open-access papers
Resource: https://rummagene.com/

Genes (37):
ARAF RAF1 JAK2 RET ABL1 NTRK3 MAP2K1 FGFR2 MET ERRFI1 CBL IGF1R ERBB3 MAPK1 FGFR3 PTPN11 NRAS RIT1 HRAS ALK FGFR1 SOS1 EGFR BRAF ERBB2
RASA1 ERBB4 KIT ROS1 FGFR4 NF1 KRAS PDGFRA NTRK2 FLT3 NTRK1 MAP2K2
